Structure: palpebral conjunctiva
Species: Mus musculus
Database: Alliance of Genome Resources curated wild-type expression
Identifier: EMAPA:36964
Parent terms: part of conjunctival sac
Aspect: anatomical structure

Genes expressed here (1):
- Tlr7 (toll-like receptor 7): (TS28, immunohistochemistry) PMID:40521682
